# Tophus

Organism: Homo sapiens
Source: DisGeNET, all sources
Class: Acquired Abnormality

Score below 0.1, mostly text-mined (14):
TNF, SLC2A9, BCKDHA, HLA-B, IL1B, IL6, MT1B, MTTP, TGFB1, TTR, UMOD, ABCG2, SLC40A1, MIR146A

UMLS: C0221248
